Organism: Mus musculus
Source: DIANA-TarBase v9

Targets supported by HITS-CLIP (2):
Rab22a, Tars1

microRNA: mmu-miR-6992-5p
